Transcription factor: ZNF577 (zinc finger protein 577)
Species: Homo sapiens
Database: ChEA3 tissue library, urinary
Content: genes co-expressed with the factor in samples of this tissue

Co-expressed genes (300):
ZNF528 ZNF91 ZNF615 ZNF33A ZNF292 AC074141.3 ZNF439 ZNF776 ZNF780B AKAP9 BPTF ZNF350 NKTR BAZ2B ZNF682 ZNF248 ZNF10 NPIPB5 ZNF83 ZNF254 ZMYM2 ZNF84 ZNF417 NF1 CHD9
ZNF141 ZNF160 SCAF11 ZNF808 ZNF671 MLH3 NHLRC3 ATF7IP ZNF708 ZBTB37 AHSA2P ZNF814 NAIP CHD6 ARID2 ANKRD12 RP11-255H23.2 OMG ZNF43 ZNF587B ZFP14 DMTF1 ZNF33B ZNF551 ZNF559
NAPB RP11-162G10.1 UBN2 SPG11 SMG1 ZNF107 NPIPB4 ZNF606 ZNF266 FBXL4 MKRN5P WDR27 CMYA5 MGA ZNF493 ABCA5 ZKSCAN1 YES1P1 RBM6 VPS13C ZNF320 ZNF253 AKAP11 ZNF432 ZNF433
MON2 LRRC37A2 TMEM198B ATRX MINDY2 ZC3H11A RP11-124L9.2 ZNF610 ZNF37A ZNF69 ATG14 ZNF586 ZNF662 SPICE1 ZNF790 OGA AGO4 MSI2 ENOSF1 ZNF605 ZNF614 ZNF841 RSRP1 ZNF836 MAK
C6orf163 ZNF561 PTGR3 ZNF700 ANKRD10 TTLL3 WASH5P USP34 ZNF33BP1 ZNF616 HERC2P9 CDRT4 RP11-995C19.2 ARID1B CEP95 ZNF626 CFAP44 BRD10 ALMS1 ZNF135 RP11-556O9.3 IPO5P1 ZNF100 ZNF846 DDX3P1
TRIM13 CHD2 LPP SMG1P1 SMG1P3 ARFGEF3 ZNF418 RP11-255H23.5 RP11-1023L17.1 TSHZ2 PNISR ZNF613 ZNF680 SPDYE16 KMT2C TIGD1 ZNF121 BLTP1 ZNF880 TOGARAM1 RBM17P4 UBAP1L SESN3 ZNF175 RP11-798G7.4
ZNF562 ZNF704 ZNF552 CCT6A3P ZNF611 RP11-437B10.1 LCOR TET2 ZNF81 LUC7L RAB11FIP1P1 ZNF799 NHLRC2 BNIP3P10 PATJ ZNF875 ZNF93 RP4-633I8.3 FAM111A RP11-848G14.5 PSMD10P1 PCM1 PCMTD2 MAPK10 AP000769.1
REV1 TSC1 N4BP2L2 ZNF649 RBM5 RP11-420A21.1 FNTA PPP1R11P2 TTC17 MYO9A N4BP2L1 NDUFA9P1 FRY ZNF440 COX5BP3 RP11-829H16.5 ZNF75D RP11-124L9.1 BNIP3P8 ZNF571 ZNF224 HNRNPRP1 RP11-351O1.3 RP11-347C12.1 SECISBP2
SPIN3 SLC68A2P ZFP28 ZNF321P AP000347.2 SOS1 GCNT4 NEMF HSPE1P11 MTND5P26 AAK1 TAS2R30 XRRA1 AC091492.2 TBL1XR1 MRTFB NFAT5 TAF1D TBCK CCNG2 ZNF207 ATOSA DICER1 VPS8 ZNF558
AC002429.4 REL EEF1A1P3 NPEPPS ZNF587 ARL17B CTB-78O21.1 RP11-147L13.7 SHOC1 PLEKHA5 RUFY2 ZNF514 CYP4Z2P OGT ZNF264 BNIP3P25 RP11-477E3.2 INTS6 ZNF252P ABI2 BRAF AHI1 VN1R1 MZF1 RP11-147I3.1
ZNF507 RSKR RP11-114M5.1 MKLN1 ZFP62 INTU RP11-342L8.2 MTCO1P19 AVIL RGPD6 POU5F2 ATP6V0E1P1 SLC35E2B ZNF736 ZNF235 SLX4IP SPDYE10 POGZ PLCE1 DYNC1LI2 PGAP1 AC005154.8 TRIP11 PPP1R9A AC006978.6
RP11-454F8.2 PLEKHH1 DDX18P1 SCYL3 ICE2 SREK1 DDI2 CCNL2 CYP3A5 PHB1P19 ZNF486 CCSER1 CACNA1D TPM3P9 CLHC1 GDAP2 DOP1A DCLRE1C ALG10B RP11-8L18.3 PIK3C3 POLI ZDHHC21 ZNF721 ZNF525
